Organism: Rattus norvegicus
Source: Gene Ontology annotations
Aspect: molecular function
Evidence codes: IBA biological aspect of ancestor; IEA electronic annotation; ISO sequence orthology; ISS sequence or structural similarity

Genes annotated directly (3):
- Ldlr: enables, IBA
- Lpl: enables, ISS; ISO
- Trem2 (triggering receptor expressed on myeloid cells 2): enables, IEA; ISO

Genes annotated directly: enables, ISO (8):
Apoa1, Apoe, Cd36, Cd36l1, Cdh13, Gpihbp1, LOC134486712, Mapt

Further genes annotated to more specific terms (22):
- Abca1 (ATP binding cassette subfamily A member 1)
- Apoa2 (apolipoprotein A2)
- Colec12 (collectin sub-family member 12)
- Crp (C-reactive protein)
- Hspd1 (heat shock protein family D (Hsp60) member 1)
- Ihh (Indian hedgehog signaling molecule)
- Lipc (lipase C, hepatic type)
- Lrp8 (LDL receptor related protein 8)
- Mir30c1 (microRNA 30c-1)
- Mir30c2 (microRNA 30c-2)
- Msr1 (macrophage scavenger receptor 1)
- Pcsk9 (proprotein convertase subtilisin/kexin type 9)
- Pltp (phospholipid transfer protein)
- Samd1 (sterile alpha motif domain containing 1)
- Scarb1 (scavenger receptor class B, member 1)
- Scarf1 (scavenger receptor class F, member 1)
- Sorl1 (sortilin related receptor 1)
- Stab1 (stabilin 1)
- Stab2 (stabilin 2)
- Thbs1 (thrombospondin 1)
- Vcan (versican)
- Vldlr

GO term: lipoprotein particle binding
Binding to a lipoprotein particle. A lipoprotein particle, also known as a lipoprotein, is a clathrate complex consisting of a lipid enwrapped in a protein host without covalent binding in such a way that the complex has a hydrophilic outer surface consisting of all the protein and the polar ends of any phospholipids.
Identifier: GO:0071813
Synonyms: plasma lipoprotein particle binding
Parent terms: is a protein-lipid complex binding
Child terms with annotated genes: high-density lipoprotein particle binding (14); low-density lipoprotein particle binding (20); very-low-density lipoprotein particle binding (5); chylomicron binding (2)
